Organism: Mus musculus
Source: miEAA, miRWalk GO mature

microRNAs (10):
mmu-miR-106b-5p, mmu-miR-150-5p, mmu-miR-155-5p, mmu-miR-16-5p, mmu-miR-17-5p, mmu-miR-20a-5p, mmu-miR-20b-5p, mmu-miR-31-5p, mmu-miR-340-5p, mmu-miR-93-5p

microRNA set: GO0042056 chemoattractant activity
